Organism: Homo sapiens
Source: Rat Genome Database disease ontology annotations (part 2 of 2)
Evidence codes: EXP inferred from experiment; IDA direct assay; IMP mutant phenotype; ISO sequence orthology

Genes annotated directly, continued:
- YPEL3: EXP from CTD PMID:25380136
- HOPX: EXP from CTD PMID:25380136
- CCNA2: EXP from CTD PMID:25380136
- VIM: EXP from CTD PMID:25380136; ISO PMID:29323718
- ACAT1: EXP from CTD PMID:25380136
- CCNB2: EXP from CTD PMID:25380136
- AFM: EXP from CTD PMID:25380136
- DHRS3: EXP from CTD PMID:25380136
- NOCT: EXP from CTD PMID:25380136
- ALDH2: EXP from CTD PMID:15650968
- CXCL1 (C-X-C motif chemokine ligand 1): EXP from CTD PMID:25380136
- KMO: EXP from CTD PMID:25380136
- DHRS7: EXP from CTD PMID:25380136
- LRRFIP1: EXP from CTD PMID:25380136
- ZFP37: EXP from CTD PMID:25380136
- PTPN18: EXP from CTD PMID:25380136
- SNAP29: EXP from CTD PMID:25380136
- CFP: EXP from CTD PMID:25380136
- PLEK: EXP from CTD PMID:25380136
- IGFBP1: EXP from CTD PMID:17072980
- CKLF (chemokine like factor): EXP from CTD PMID:25380136
- COTL1: EXP from CTD PMID:25380136
- TGFBR2: EXP from CTD PMID:15942678; ISO PMID:16627068 | treatment, ISO PMID:30346985
- PTK2: ISO PMID:15378782
- APOA4: EXP from CTD PMID:25380136
- THPO: ISO PMID:9794189
- TPM4: EXP from CTD PMID:25380136
- MYO1F: EXP from CTD PMID:25380136
- SLC17A1: EXP from CTD PMID:17072980
- ACP5: EXP from CTD PMID:25380136
- EZR: EXP from CTD PMID:25380136
- GPR68 (G protein-coupled receptor 68): EXP from CTD PMID:25380136
- NIPAL2: EXP from CTD PMID:25380136
- ADM: EXP from CTD PMID:15370692; ISO PMID:16713642
- CCL15: ISO from CTD PMID:25380136
- CLEC4F: EXP from CTD PMID:25380136
- SPIN2A: EXP from CTD PMID:17072980
- ERN1: EXP from CTD PMID:30538632
- PLA2G4A: EXP from CTD PMID:25380136; ISO PMID:17459512
- FAS: EXP from CTD PMID:30737368; ISO PMID:17105443
- FXYD2: EXP from CTD PMID:25380136
- ARMCX1: EXP from CTD PMID:25380136
- TRPV1: EXP from CTD PMID:17043671
- S100A11: EXP from CTD PMID:25380136
- GPX8: EXP from CTD PMID:25380136
- GLS: EXP from CTD PMID:25380136
- RASSF4 (Ras association domain family member 4): EXP from CTD PMID:25380136
- AIDA: EXP from CTD PMID:25380136
- LCP1: EXP from CTD PMID:25380136
- APPL1: EXP from CTD PMID:25380136
- PLSCR2: EXP from CTD PMID:25380136
- AGTR1: ISO from CTD PMID:12890498 | treatment, ISO PMID:24619965
- HLA-DRB1: ISO from CTD PMID:25380136
- ILK: EXP from CTD PMID:16941698
- HPGDS (hematopoietic prostaglandin D synthase): EXP from CTD PMID:25380136
- PSTPIP1: EXP from CTD PMID:25380136
- IFITM1: EXP from CTD PMID:25380136
- CFD: EXP from CTD PMID:25380136
- VEGFA: EXP from CTD PMID:18416461
- TCF20: EXP from CTD PMID:25380136
- MMP9: EXP from CTD PMID:15095483
- XPNPEP2: EXP from CTD PMID:25380136
- TM6SF1: EXP from CTD PMID:25380136
- BICD2: EXP from CTD PMID:25380136
- SH3BGRL3: EXP from CTD PMID:25380136
- ADAM17: EXP from CTD PMID:25380136
- LIMK2: EXP from CTD PMID:25380136
- HMOX1: EXP from CTD PMID:16025519; ISO PMID:19554654
- FMO1: EXP from CTD PMID:17072980
- FCER1G: EXP from CTD PMID:25380136
- ADRA1B: EXP from CTD PMID:25380136
- CAPG: EXP from CTD PMID:25380136
- ADIPOR2: severity, ISO PMID:29237572
- RIT1: EXP from CTD PMID:25380136
- KANK1: EXP from CTD PMID:25380136
- GRN: EXP from CTD PMID:25380136
- NR0B2: EXP from CTD PMID:17072980
- GET1: EXP from CTD PMID:25380136
- YWHAZ: EXP from CTD PMID:25380136
- WFDC2: EXP from CTD PMID:25380136
- PTAFR (platelet activating factor receptor): EXP from CTD PMID:25380136
- SIRT1: EXP from CTD PMID:26435214
- FXYD5: EXP from CTD PMID:25380136
- IFNA2: EXP from CTD PMID:12649538
- TYROBP: EXP from CTD PMID:25380136
- ALDH1B1: EXP from CTD PMID:15650968
- RGS2: EXP from CTD PMID:25380136
- HIP1: EXP from CTD PMID:25380136
- GBP2: EXP from CTD PMID:25380136
- CRP: ISO PMID:21806828
- ZFYVE16: EXP from CTD PMID:25380136
- RDH10: EXP from CTD PMID:25380136
- PYCARD: EXP from CTD PMID:25380136
- IL2: treatment, ISO PMID:30346985
- COL3A1: EXP from CTD PMID:11788567
- KLF6: EXP from CTD PMID:25380136
- HAO1: EXP from CTD PMID:25380136
- KNG1: EXP from CTD PMID:18054572
- GOT1: EXP from CTD PMID:17072980
- TPM3: EXP from CTD PMID:25380136
- CD86: EXP from CTD PMID:25380136
- CDK4: ISO PMID:16534847
- C3orf70: ISO from CTD PMID:25380136
- PEA15: ISO from CTD PMID:25380136
- RPH3AL: EXP from CTD PMID:17072980
- FAM43A: EXP from CTD PMID:25380136
- LURAP1L: EXP from CTD PMID:25380136
- CCN2: EXP from CTD PMID:25380136; ISO PMID:19856102
- SULT2A1: EXP from CTD PMID:17072980
- MFN2: ISO PMID:25369251 | treatment, ISO PMID:26882442
- THYN1: EXP from CTD PMID:25380136
- RAB31: EXP from CTD PMID:25380136
- SELENOM: EXP from CTD PMID:25380136
- CES3: EXP from CTD PMID:17072980
- CYP1A2: EXP from CTD PMID:17072980
- FZD8: EXP from CTD PMID:25380136
- RTP3: EXP from CTD PMID:25380136
- IRF8: EXP from CTD PMID:25380136
- AKTIP: EXP from CTD PMID:25380136
- SMC5: EXP from CTD PMID:25380136
- SIGLEC5: EXP from CTD PMID:25380136
- FGL2: EXP from CTD PMID:25380136
- SLC43A2: EXP from CTD PMID:25380136
- ANP32A: treatment, IDA PMID:19054144
- SLC12A3: ISO PMID:15956070
- CRYAB: EXP from CTD PMID:25380136
- GNA14: EXP from CTD PMID:25380136
- HLA-G: ISO from CTD PMID:25380136
- DAG1: ISO PMID:12177244
- B9D1: EXP from CTD PMID:25380136
- ERAP1: EXP from CTD PMID:25380136
- MMP15: EXP from CTD PMID:25380136
- LCP2: EXP from CTD PMID:25380136
- IGFBP3: EXP from CTD PMID:25380136
- MKI67: EXP from CTD PMID:25380136
- AKR1C1: EXP from CTD PMID:25380136
- CD83: EXP from CTD PMID:25380136
- CD7: EXP from CTD PMID:25380136
- LIN7A: EXP from CTD PMID:25380136
- IL6: ISO PMID:28465467 | treatment, ISO PMID:24383550; ISO PMID:30346985
- DEPDC7: EXP from CTD PMID:25380136
- PRODH2: EXP from CTD PMID:25380136
- ITGB3: EXP from CTD PMID:25380136
- GK: EXP from CTD PMID:25380136
- SMAD3: treatment, ISO PMID:25691930; ISO PMID:30346985
- SEZ6: EXP from CTD PMID:25380136
- CD53: EXP from CTD PMID:25380136
- GPT: EXP from CTD PMID:17072980 | treatment, ISO PMID:22706148
- RELL1: EXP from CTD PMID:25380136
- IFI35: EXP from CTD PMID:25380136
- IL18: EXP from CTD PMID:25380136
- KCNN4: ISO PMID:27354175 | exacerbates, ISO PMID:27354175
- PTPRD: EXP from CTD PMID:25380136
- ADRB2: ISO PMID:19785950
- PLAU: EXP from CTD PMID:25380136; IMP PMID:16958060; ISO PMID:20035854 | treatment, ISO PMID:23018346
- LTB: EXP from CTD PMID:25380136
- CCN4: ISO PMID:24600972
- GLS2: EXP from CTD PMID:25380136
- SOCS1 (suppressor of cytokine signaling 1): EXP from CTD PMID:15197228
- GSTA4: treatment, ISO PMID:23075396
- OAT: EXP from CTD PMID:25380136
- ABCC2: EXP from CTD PMID:25380136
- MRO: EXP from CTD PMID:25380136
- APOL4: ISO from CTD PMID:25380136
- ITGB6: EXP from CTD PMID:18221819; ISO PMID:18538673
- NID1: EXP from CTD PMID:25380136
- COLEC12: EXP from CTD PMID:25380136
- EXTL1: EXP from CTD PMID:25380136
- FLNA: EXP from CTD PMID:25380136
- ACOX2: EXP from CTD PMID:25380136
- CASP4: EXP from CTD PMID:25380136
- AGER: treatment, ISO PMID:26522143
- NT5E: EXP from CTD PMID:18263696
- SRI (sorcin): EXP from CTD PMID:25380136
- F5: treatment, ISO PMID:17431769
- YBX1: EXP from CTD PMID:16012952
- MYOC: EXP from CTD PMID:25380136
- GAB1: ISO PMID:25617348
- PTRHD1 (peptidyl-tRNA hydrolase domain containing 1): EXP from CTD PMID:25380136
- PDGFA (platelet derived growth factor subunit A): EXP from CTD PMID:25380136
- AKT1: ISO PMID:31671832
- ATP10D: EXP from CTD PMID:25380136
- ACTN1: EXP from CTD PMID:25380136
- ATRN: EXP from CTD PMID:25380136
- FOLR2: EXP from CTD PMID:25380136
- PSME2: EXP from CTD PMID:25380136
- PAMR1: EXP from CTD PMID:25380136
- STEAP4 (STEAP4 metalloreductase): EXP from CTD PMID:25380136
- RABGAP1L: EXP from CTD PMID:25380136
- ZDHHC13: EXP from CTD PMID:25380136
- ACVR2A: ISO PMID:12706302
- MSN: EXP from CTD PMID:25380136
- CYBA: EXP from CTD PMID:25380136
- APP: EXP from CTD PMID:25380136
- PLAC8: EXP from CTD PMID:25380136
- RAMP1: EXP from CTD PMID:25380136
- CEMIP2: EXP from CTD PMID:25380136
- NRG1: EXP from CTD PMID:25380136
- COL4A2: EXP from CTD PMID:25380136
- PPP1R3C: EXP from CTD PMID:25380136
- LOX: EXP from CTD PMID:25380136
- SMAD4: EXP from CTD PMID:16570350 | treatment, ISO PMID:19824107
- GLT8D1: EXP from CTD PMID:25380136
- INPP5D (inositol polyphosphate-5-phosphatase D): EXP from CTD PMID:25380136
- GZMA: EXP from CTD PMID:25380136
- TAGLN2 (transgelin 2): EXP from CTD PMID:25380136
- CYP3A5: ISO from CTD PMID:17072980; ISO from CTD PMID:25380136
- CLEC4A: EXP from CTD PMID:25380136; ISO from CTD PMID:25380136
- FN1: treatment, ISO PMID:15980055; ISO PMID:19914391
- CD36: EXP from CTD PMID:25380136
- PFKP: EXP from CTD PMID:25380136
- CD63: EXP from CTD PMID:25380136
- HLA-F: ISO from CTD PMID:25380136
- LAPTM5: EXP from CTD PMID:25380136
- CASP7: EXP from CTD PMID:25380136
- RBM3: EXP from CTD PMID:25380136
- INMT (indolethylamine N-methyltransferase): EXP from CTD PMID:25380136
- RHOA: ISO PMID:17596891
- OTULINL: EXP from CTD PMID:25380136
- IL2RB: EXP from CTD PMID:25380136
- MGAT5: EXP from CTD PMID:23798564
- RSRP1: EXP from CTD PMID:25380136
- HCK: EXP from CTD PMID:25380136
- HEXIM1: EXP from CTD PMID:25380136
- TNFAIP8 (TNF alpha induced protein 8): EXP from CTD PMID:25380136
- NECTIN2: EXP from CTD PMID:25380136
- SOX4: EXP from CTD PMID:25380136
- MIR122: treatment, ISO PMID:28987423
- TMEM184B: EXP from CTD PMID:25380136
- OGG1: treatment, ISO PMID:23053977
- ADD3: EXP from CTD PMID:25380136
- CDK2: ISO PMID:16534847
- SLC22A8: EXP from CTD PMID:25380136
- EMP1: EXP from CTD PMID:25380136
- L3HYPDH: EXP from CTD PMID:25380136
- TSPAN8: EXP from CTD PMID:25380136
- CCL7: ISO PMID:17719030
- IL18BP: EXP from CTD PMID:25380136
- PSMB10: EXP from CTD PMID:25380136
- SNAP23: EXP from CTD PMID:25380136
- CASP12 (caspase 12 (gene/pseudogene)): EXP from CTD PMID:25380136; ISO PMID:16092975
- RNASEL: EXP from CTD PMID:25380136
- CSGALNACT1: EXP from CTD PMID:25380136
- ANXA5: EXP from CTD PMID:25380136
- HAO2: EXP from CTD PMID:17072980
- IL1B: EXP from CTD PMID:16085334 | treatment, ISO PMID:24383550
- C1QA: EXP from CTD PMID:25380136
- NDRG1: EXP from CTD PMID:25380136
- GFRA1: EXP from CTD PMID:25380136
- CCL5 (C-C motif chemokine ligand 5): EXP from CTD PMID:25380136; ISO PMID:20978355 | disease progression, ISO PMID:25617348 | severity, ISO PMID:20978355 | treatment, ISO PMID:22574195
- CHSY1: EXP from CTD PMID:25380136
- MDH1: EXP from CTD PMID:25380136
- HOXA3: EXP from CTD PMID:25380136
- SEMA6D: EXP from CTD PMID:25380136
- ENC1: EXP from CTD PMID:25380136
- GMFG: EXP from CTD PMID:25380136
- CXADR: EXP from CTD PMID:25380136
- EPB41L2: EXP from CTD PMID:25380136
- B4GALT5: EXP from CTD PMID:25380136
- PRAF2: EXP from CTD PMID:25380136
- BAK1: ISO PMID:11232245
- SPTAN1: EXP from CTD PMID:25380136
- TKFC: EXP from CTD PMID:25380136
- MIR223: ISO PMID:28646120; ISO PMID:31295147; ISO PMID:32003753
- R3HDM2: EXP from CTD PMID:25380136
- TH (tyrosine hydroxylase): ISO PMID:18457899
- BBOX1: EXP from CTD PMID:25380136
- ABCG5: EXP from CTD PMID:25380136
- CDH5: EXP from CTD PMID:25380136
- MYO5A: EXP from CTD PMID:25380136
- NAP1L5: EXP from CTD PMID:25380136
- GBP4: EXP from CTD PMID:25380136
- SERPINA4: EXP from CTD PMID:25380136
- PDXK: ISO PMID:3225873
- INHBC: EXP from CTD PMID:25380136
- IGFBP2: EXP from CTD PMID:17072980
- NOS3 (nitric oxide synthase 3): EXP from CTD PMID:18555214; ISO PMID:17481668; ISO PMID:17918268
- STAT5A: treatment, ISO PMID:30346985
- PLIN3 (perilipin 3): EXP from CTD PMID:25380136
- TTC36: EXP from CTD PMID:25380136
- CYBB: EXP from CTD PMID:25380136
- TIMP2: EXP from CTD PMID:25380136
- GCK: EXP from CTD PMID:17072980
- FGF2: EXP from CTD PMID:16116963
- NOS2: EXP from CTD PMID:18380797; ISO PMID:10353629; ISO PMID:10784593
- PCK2: EXP from CTD PMID:25380136
- CYSTM1: EXP from CTD PMID:25380136
- FABP2: EXP from CTD PMID:25380136
- UNC5CL (unc-5 family C-terminal like): EXP from CTD PMID:25380136
- RELN: ISO PMID:18449964
- COL1A1: EXP from CTD PMID:25380136; ISO PMID:16009107; ISO PMID:20818932; 1 more | treatment, ISO PMID:22706148; ISO PMID:30346985
- SGCB: EXP from CTD PMID:25380136
- MTOR: treatment, ISO PMID:25454463
- FMNL1: EXP from CTD PMID:25380136
- INS: EXP from CTD PMID:26806094
- MYO1C: EXP from CTD PMID:25380136
- CTSZ (cathepsin Z): EXP from CTD PMID:25380136
- CD163: EXP from CTD PMID:25380136
- CD74: EXP from CTD PMID:25380136
- NSMF: EXP from CTD PMID:25380136
- RIDA: treatment, ISO PMID:23075396
- LEPR: ISO PMID:23886859
- TRAFD1: EXP from CTD PMID:25380136
- TRIM24: EXP from CTD PMID:25380136
- PRKN: treatment, ISO PMID:26882442
- RDH13: EXP from CTD PMID:27865848
- PALMD: EXP from CTD PMID:25380136
- ACOT9: EXP from CTD PMID:25380136
- GULOP: ISO from CTD PMID:17072980
- SP140: EXP from CTD PMID:25380136
- SELP: ISO PMID:19333758
- RGS3: EXP from CTD PMID:25380136
- UGCG: EXP from CTD PMID:25380136
- TF (transferrin): ISO from CTD PMID:15650968; ISO PMID:22464783
- CDH1: ISO PMID:29323718
- TMEM178A: ISO from CTD PMID:25380136
- KYNU: EXP from CTD PMID:25380136
- TGFB1: EXP from CTD PMID:12586293; ISO PMID:16009107; ISO PMID:28465467 | onset, ISO PMID:30243650 | treatment, ISO PMID:27528511; ISO PMID:28390311; ISO PMID:30092114
- INPPL1: EXP from CTD PMID:25380136
- SMOC1: EXP from CTD PMID:25380136
- SLC66A3: EXP from CTD PMID:25380136
- MIF: ISO PMID:14706927
- HSD17B2: EXP from CTD PMID:17072980
- LEP: EXP from CTD PMID:12586293; ISO PMID:20509998 | disease progression, ISO PMID:19065677
- CXCL9 (C-X-C motif chemokine ligand 9): EXP from CTD PMID:25380136
- LY86: EXP from CTD PMID:25380136
- RECK: EXP from CTD PMID:25380136
- DCXR: EXP from CTD PMID:25380136
- OLFML3: EXP from CTD PMID:25380136
- FAM89A: EXP from CTD PMID:25380136
- PLEKHH1: EXP from CTD PMID:25380136
- CELA1: EXP from CTD PMID:17072980
- SLC15A3: EXP from CTD PMID:25380136
- NUPR1: EXP from CTD PMID:25380136
- GULP1 (GULP PTB domain containing engulfment adaptor 1): EXP from CTD PMID:25380136
- FGG: ISO PMID:17054587
- FOS: EXP from CTD PMID:25380136
- ITGA2B: EXP from CTD PMID:25380136
- FSTL1: EXP from CTD PMID:25380136
- MME: EXP from CTD PMID:16085334
- RAB30: EXP from CTD PMID:25380136
- CPQ (carboxypeptidase Q): EXP from CTD PMID:25380136
- FHL2: EXP from CTD PMID:25380136
- RTN4: EXP from CTD PMID:25380136
- RAB8B: EXP from CTD PMID:25380136
- ITGB1: EXP from CTD PMID:25380136
- TGFB3: EXP from CTD PMID:25380136
- SLC46A1: EXP from CTD PMID:25380136
- HPSE: EXP from CTD PMID:15095483
- ADORA2A: EXP from CTD PMID:16783407
- C7: EXP from CTD PMID:25380136
- MIR152 (microRNA 152): ISO PMID:31258681 | treatment, ISO PMID:26257392
- ARG1: ISO PMID:11931836
- MGP: EXP from CTD PMID:25380136
- HPCAL1: EXP from CTD PMID:25380136
- PMEPA1: EXP from CTD PMID:25380136
- IL33: EXP from CTD PMID:25380136
- SAMD11: EXP from CTD PMID:25380136
- DUSP6: EXP from CTD PMID:25380136
- VWF: EXP from CTD PMID:28527913; ISO PMID:7531171
- DIPK2A: EXP from CTD PMID:25380136
- ANGPT1: disease progression, ISO PMID:17935226
- SKAP2: EXP from CTD PMID:25380136
- PLPP2: EXP from CTD PMID:25380136
- HAL: EXP from CTD PMID:25380136
- GC: EXP from CTD PMID:25380136
- IL17RA: treatment, ISO PMID:30346985
- PXDN: EXP from CTD PMID:25380136
- ID4: EXP from CTD PMID:25380136
- YWHAG: EXP from CTD PMID:25380136
- LEFTY2: ameliorates, ISO PMID:34887753
- TLR4: EXP from CTD PMID:25380136 | treatment, ISO PMID:22683883; ISO PMID:27601294
- IL10: EXP from CTD PMID:12632514 | treatment, ISO PMID:23980370; ISO PMID:24993843
- GPAM: EXP from CTD PMID:25380136
- DUSP16 (dual specificity phosphatase 16): EXP from CTD PMID:25380136
- TNF: EXP from CTD PMID:16085334; ISO PMID:28465467 | treatment, ISO PMID:24383550
- IGF1R: ISO PMID:12800242
- S1PR1: EXP from CTD PMID:25380136
- CLP1: EXP from CTD PMID:25380136
- CNR1: EXP from CTD PMID:17043671
- ANXA3: EXP from CTD PMID:25380136
- CA3 (carbonic anhydrase 3): EXP from CTD PMID:17072980
- ROBO2: EXP from CTD PMID:25380136
- ACE2: ISO PMID:16166274; ISO PMID:19793108
- TLR2: treatment, ISO PMID:22683883; ISO PMID:27601294
- PROS1: ISO PMID:16995903
- HLA-DRA: ISO from CTD PMID:25380136
- DBH: ISO PMID:18457899
- SLC10A1: EXP from CTD PMID:17072980
- NID2 (nidogen 2): EXP from CTD PMID:25380136
- MVP: EXP from CTD PMID:25380136
- GSTA2: EXP from CTD PMID:17072980
- LHFPL6: EXP from CTD PMID:25380136
- IL7R: EXP from CTD PMID:25380136
- RCSD1: EXP from CTD PMID:25380136
- CD276: EXP from CTD PMID:25380136
- ALB (albumin): EXP from CTD PMID:16642209 | treatment, ISO PMID:30346985
- SOCS2: EXP from CTD PMID:25380136
- PRR13: EXP from CTD PMID:25380136
- NQO2: EXP from CTD PMID:25380136
- IGF2R: EXP from CTD PMID:25380136
- NCOR2: EXP from CTD PMID:25380136
- TRIB3: EXP from CTD PMID:25380136
- TMEM65: EXP from CTD PMID:25380136
- GGTA1: EXP from CTD PMID:25380136
- MAP3K8: EXP from CTD PMID:25380136
- MT-CYB: ISO PMID:2836123
- ELOVL5: EXP from CTD PMID:25380136
- RCN2: EXP from CTD PMID:25380136
- SLC25A13: EXP from CTD PMID:25380136
- LRP6: ISO PMID:18006602
- MYL9: EXP from CTD PMID:25380136
- LY96: EXP from CTD PMID:25380136
- TERT: ISO PMID:20353272
- EPCAM: EXP from CTD PMID:25380136
- MMP3: ISO PMID:17094476
- PDZRN3: EXP from CTD PMID:25380136
- DHTKD1: EXP from CTD PMID:25380136
- ICAM2: EXP from CTD PMID:25380136
- HMGCR: EXP from CTD PMID:25380136
- SULT1E1: EXP from CTD PMID:17072980
- PSMB9: EXP from CTD PMID:25380136
- SLC20A1: EXP from CTD PMID:25380136
- LGALS3: EXP from CTD PMID:16549783; ISO PMID:12646584; ISO PMID:16549783
- ACKR3: EXP from CTD PMID:25380136
- IGFALS: EXP from CTD PMID:25380136
- SLC4A4: EXP from CTD PMID:25380136
- COL1A2: EXP from CTD PMID:25380136; ISO PMID:7512265
- S100A9: EXP from CTD PMID:25380136
- IFNA1: EXP from CTD PMID:12898905
- FOXO1: ISO PMID:29323718
- EMB: EXP from CTD PMID:25380136
- PGF: ISO PMID:21520176 | disease progression, ISO PMID:17935226
- ARHGAP30: EXP from CTD PMID:25380136
- TMEM43: EXP from CTD PMID:25380136
- PDGFRA: EXP from CTD PMID:25380136 | treatment, ISO PMID:17382907
- HAGH: EXP from CTD PMID:25380136
- MIS12: EXP from CTD PMID:25380136
- RARRES1: EXP from CTD PMID:25380136
- CRTAP: EXP from CTD PMID:25380136
- BMF: EXP from CTD PMID:25380136
- AP1S2: EXP from CTD PMID:25380136
- NFKBIE: EXP from CTD PMID:25380136
- SELENOW: EXP from CTD PMID:25380136
- ASPN: EXP from CTD PMID:25380136
- AADAC: EXP from CTD PMID:25380136
- IGF2BP3 (insulin like growth factor 2 mRNA binding protein 3): EXP from CTD PMID:25380136
- MIR30A: treatment, ISO PMID:29587268
- SERPINA6: EXP from CTD PMID:25380136
- PLIN2: EXP from CTD PMID:25380136
- CTTNBP2NL: EXP from CTD PMID:25380136
- CYP2C18: ISO from CTD PMID:25380136
- PSMB8: EXP from CTD PMID:25380136
- PRTFDC1: EXP from CTD PMID:25380136
- FCN1: EXP from CTD PMID:25380136
- EGF: EXP from CTD PMID:25380136
- TSC22D1: EXP from CTD PMID:25380136
- LCN2: EXP from CTD PMID:17072980
- AMACR: EXP from CTD PMID:17072980

Disease: Experimental Liver Cirrhosis
Experimentally induced chronic injuries to the parenchymal cells in the liver to achieve a model for LIVER CIRRHOSIS.
Identifier: DOID:9001573
Synonyms: Experimental Hepatic Cirrhosis; Experimental Hepatic Fibrosis; Experimental Liver Cirrhoses
Parent terms: is a liver cirrhosis
